# Soft tissue chondroma

Organism: Homo sapiens
Source: DisGeNET, all sources
Class: Neoplastic Process

Score below 0.1, mostly text-mined (6):
- LPP (LIM domain containing preferred translocation partner in lipoma)
- HMGA2 (high mobility group AT-hook 2)
- FGFR1 (fibroblast growth factor receptor 1)
- FGFR2 (fibroblast growth factor receptor 2)
- FN1 (fibronectin 1)
- SOX5 (SRY-box transcription factor 5)

UMLS: C1275277
